Compound: aminobutyric acid
Organism: Rattus norvegicus
Source: DrugCentral

Targets (6):
- Gabbr1 (gamma-aminobutyric acid type B receptor subunit 1): agonist; pIC50 4.6; gpcr
- Gabra1 (gamma-aminobutyric acid type A receptor subunit alpha 1): pEC50 5; ion channel
- Gabra2 (gamma-aminobutyric acid type A receptor subunit alpha 2): pIC50 7.66; ion channel
- Gabrg1 (gamma-aminobutyric acid type A receptor subunit gamma 1): pIC50 7.48; ion channel
- Slc6a1 (solute carrier family 6 member 1): pIC50 5.59; transporter
- Slc6a13 (solute carrier family 6 member 13): pIC50 5.3; transporter
